Organism: Homo sapiens
Source: miEAA, GO Annotations indirect mature

microRNAs (195):
hsa-miR-7156-3p, hsa-miR-6762-5p, hsa-miR-6508-3p, hsa-miR-331-3p, hsa-let-7i-5p, hsa-miR-4668-5p, hsa-miR-4517, hsa-miR-6877-5p, hsa-miR-200c-3p, hsa-miR-4649-3p, hsa-miR-4723-3p, hsa-miR-4529-5p, hsa-miR-186-5p, hsa-miR-2467-5p, hsa-miR-6769b-5p, hsa-miR-4258, hsa-let-7b-5p, hsa-miR-1247-3p, hsa-miR-92a-2-5p, hsa-miR-6757-3p, hsa-miR-654-5p, hsa-miR-99a-5p, hsa-miR-3714, hsa-miR-218-5p, hsa-miR-320c,
hsa-miR-4722-5p, hsa-miR-548d-3p, hsa-miR-4703-5p, hsa-miR-4721, hsa-miR-4519, hsa-miR-31-5p, hsa-let-7a-5p, hsa-miR-6768-3p, hsa-miR-6778-3p, hsa-miR-3925-5p, hsa-miR-548z, hsa-miR-6847-5p, hsa-miR-577, hsa-miR-1976, hsa-miR-3646, hsa-miR-655-3p, hsa-miR-129-1-3p, hsa-miR-4667-3p, hsa-miR-125a-3p, hsa-miR-6816-3p, hsa-miR-5583-3p, hsa-miR-4722-3p, hsa-miR-3188, hsa-miR-4520-3p, hsa-let-7e-5p,
hsa-miR-541-3p, hsa-miR-339-5p, hsa-miR-16-5p, hsa-miR-181a-5p, hsa-miR-6884-5p, hsa-miR-371b-5p, hsa-miR-6800-3p, hsa-miR-375-3p, hsa-miR-331-5p, hsa-miR-6499-3p, hsa-miR-4279, hsa-miR-200b-3p, hsa-miR-3934-5p, hsa-miR-181c-5p, hsa-miR-490-3p, hsa-miR-485-5p, hsa-miR-6886-3p, hsa-miR-1227-5p, hsa-miR-2113, hsa-miR-504-5p, hsa-miR-4446-3p, hsa-miR-6881-5p, hsa-miR-151a-5p, hsa-miR-335-5p, hsa-miR-1233-5p,
hsa-miR-374c-5p, hsa-miR-3910, hsa-miR-4264, hsa-miR-2467-3p, hsa-miR-607, hsa-miR-4663, hsa-miR-6778-5p, hsa-miR-133a-3p, hsa-miR-548e-5p, hsa-miR-221-3p, hsa-miR-329-5p, hsa-miR-6777-3p, hsa-miR-133b, hsa-miR-181b-5p, hsa-miR-3975, hsa-miR-8077, hsa-miR-616-5p, hsa-miR-148a-3p, hsa-miR-125b-5p, hsa-miR-369-3p, hsa-miR-455-3p, hsa-miR-1910-5p, hsa-miR-7110-3p, hsa-miR-510-5p, hsa-miR-2278,
hsa-miR-188-5p, hsa-miR-6810-3p, hsa-miR-196b-5p, hsa-miR-373-5p, hsa-miR-3976, hsa-miR-6727-3p, hsa-miR-4774-3p, hsa-miR-592, hsa-miR-3678-3p, hsa-miR-6801-3p, hsa-miR-6749-3p, hsa-miR-1470, hsa-miR-498-5p, hsa-miR-5010-3p, hsa-miR-155-5p, hsa-miR-136-5p, hsa-miR-92a-3p, hsa-miR-335-3p, hsa-miR-3942-5p, hsa-miR-4675, hsa-miR-4797-3p, hsa-miR-128-1-5p, hsa-miR-4262, hsa-miR-483-3p, hsa-miR-548bb-3p,
hsa-miR-4725-5p, hsa-miR-6769a-5p, hsa-miR-4741, hsa-miR-193b-3p, hsa-miR-5193, hsa-miR-3613-3p, hsa-miR-6747-3p, hsa-miR-204-5p, hsa-miR-484, hsa-miR-93-3p, hsa-miR-181d-5p, hsa-miR-483-5p, hsa-miR-129-2-3p, hsa-miR-378a-5p, hsa-miR-3679-3p, hsa-miR-4456, hsa-miR-6769b-3p, hsa-miR-2054, hsa-miR-6821-3p, hsa-miR-3152-5p, hsa-miR-4469, hsa-miR-4528, hsa-miR-548ac, hsa-miR-372-5p, hsa-miR-124-3p,
hsa-miR-4281, hsa-miR-4779, hsa-miR-122-5p, hsa-miR-3936, hsa-miR-548h-3p, hsa-miR-3187-3p, hsa-miR-200b-5p, hsa-miR-7160-5p, hsa-miR-101-3p, hsa-miR-146a-5p, hsa-miR-24-3p, hsa-miR-93-5p, hsa-miR-211-5p, hsa-miR-146b-5p, hsa-miR-3183, hsa-miR-5088-3p, hsa-miR-504-3p, hsa-miR-185-5p, hsa-miR-6836-3p, hsa-miR-133a-5p, hsa-miR-6509-5p, hsa-miR-1304-3p, hsa-miR-764, hsa-miR-769-5p, hsa-miR-31-3p,
hsa-miR-506-3p, hsa-miR-3137, hsa-miR-128-2-5p, hsa-miR-6845-5p, hsa-miR-371a-5p, hsa-miR-1252-3p, hsa-miR-215-3p, hsa-miR-4640-5p, hsa-miR-6866-3p, hsa-miR-597-5p, hsa-miR-340-5p, hsa-miR-4687-3p, hsa-miR-4726-5p, hsa-miR-1184, hsa-miR-6790-3p, hsa-miR-6733-3p, hsa-miR-4662a-3p, hsa-miR-4520-2-3p, hsa-miR-3123, hsa-miR-4753-5p

microRNA set: cleavage furrow formation (GO:0036089)
